# PMC9763427-41598 2022 24790 MOESM4 ESM.xlsx-Up cAMP And Down Antigest-Unnamed 3

Organism: Homo sapiens
Source: Enrichr library Rummagene signatures
Set type: gene sets mined from supplementary tables of open-access papers
Resource: https://rummagene.com/

Labelled up (354):
ABL2, ACSF2, ACSL4, ADAMTS1, ADCY7, ADGRL3, ADRA2A, AHRR, AIF1L, AKAP12, ALDH1A3, ALDOC, ALPL, AMOT, ANTXR1, AREG, ARHGAP22, ARHGEF26, ASTN1, ATP1B1, AURKB, BASP1, BCL2, BDNF, BHLHE40,
BLOC1S2, BNC2, BRINP2, BTC, C1QBP, CACNB2, CALCA, CALR, CAMK1D, CCDC43, CCR7, CD38, CDKN1A, CDR2, CEMIP, CFAP300, CHAF1A, CHCHD2, CHCHD2P9, CITED2, CLDN1, CMIP, COBL, CPM, CREB3,
CREM, CRIP2, CSF1, CTTN, CXCL10, CXCR4, CYP26B1, DAAM2, DACT1, DCTN4, DEF6, DGAT2, DIPK1A, DKK1, DKK3, DOCK5, DUSP1, DUSP10, ECE2, EDEM1, EDNRB, EFR3A, EHHADH, EIF4A1, EMC7,
EMD, EMX2, EPB41, EPHX1, EXO5, FAM3C, FANK1, FBLN1, FGF10, FIBIN, FOS, FOSL2, FOXF1, FOXK1, FREM1, FRMD4B, FSCN1, FZD1, GALNT16, GAS1, GBF1, GFPT2, GJA1, GLRX, GLYR1,
GMPPB, GNG11, GOLM1, GPD2, GPRC5B, GPX3, GREM2, H2AZ1, HADH, HAS2, HDAC4, HGF, HHIPL1, HIVEP2, HK2, HOXA11, HTATIP2, ID3, IDH3G, IGFBP4, IGFBP5, IL11, IL1R1, IL4R, IMPA2,
IMPDH2, INPP5D, IPO5, IRS2, ITGA3, ITPKB, ITPKC, IVNS1ABP, JAG2, JUND, KAT2B, KATNBL1, KCNAB2, KCNE4, KCNK6, KDELR3, KIF26B, KLF9, KLHL26, KSR1, L1CAM, LAMA4, LAP3, LATS2, LDLRAD1,
LIF, LIPG, LMAN1, LPXN, LRP2, LRRC3, MAB21L3, MAD1L1, MAFK, MAP2, MAP2K3, MBNL3, MDM2, MDM4, MED28, MEF2D, MEIS1, MEST, MIDEAS, MMP2, MRPS30, MTHFD1, NCALD, NCOA7, NEFL,
NEFM, NETO2, NGEF, NINJ1, NIPAL1, NMU, NOD1, NOVA1, NPR3, NR4A1, NR4A2, NRG1, NSMCE1, NT5DC2, NTN1, NTNG2, NUCB2, NUDC, NUMBL, ODR4, OSMR, P2RY1, P3H4, P4HB, PALD1,
PAPPA, PAPPA2, PAX8, PBX1, PCDH1, PCSK1, PCSK6, PDCD4, PDE10A, PDE4B, PDE4D, PDE7B, PDGFC, PDIA4, PDIA5, PDP1, PDXDC1, PDXDC2P, PDZRN3, PER1, PER2, PHEX, PHLDB2, PIR, PITRM1,
PKDCC, PKP2, PLB1, PLD1, PLEKHA2, PLK2, PLXNA4, PNPLA2, PPFIA4, PPM1G, PRDM1, PRICKLE1, PRICKLE2, PRKAR1A, PROCR, PRRX1, PTGER4, PTGES, PTGS1, PTGS2, PTHLH, PTP4A1, PTPRG, QDPR, RAB5A,
RAPGEF2, RASD1, RASSF5, RBM20, RCN3, RDH10, RFTN1, RGS2, RHOU, ROBO2, ROR2, RPL28, RPS11, RPS19BP1, RPS27, RPS6KA1, RPS6KA2, RXRG, RYR3, SAC3D1, SELENOS, SELP, SERINC5, SETD7, SEZ6,
SEZ6L, SGCA, SGPL1, SIK3, SIN3B, SIRAL2, SIRT5, SLC12A6, SLC16A9, SLC22A3, SLC25A25, SLC29A4, SLC2A1, SLC2A14, SLC2A3, SLC35A2, SLC35E1, SLC39A7, SLC5A6, SMIM3, SMOC1, SNAP25, SOAT1, SRM, SRPRA,
SSR4, ST3GAL1, STAC, STAT3, STC1, STK17B, STX8, SUOX, SYTL1, TAGLN3, TENT5A, TESK2, TF, TFPI2, TGFBI, TGFBR2, THBD, THBS2, TK1, TMEM100, TMEM205, TMPRSS7, TNC, TNFAIP8, TNFSF10,
TNRC6C, TNS4, TOB1, TOMM40, TOP2A, TPR, TRNAU1AP, TRPC4, TRPM6, TSPYL2, TTYH2, TUFM, UBA1, USP11, USP43, VEGFD, WDR19, WLS, WNK2, WNT5A, XPNPEP1, YTHDF3, ZBTB20, ZKSCAN7, ZNF445,
ZNF503, ZNF76, ZNF804A, ZNF852

Study: PMC9763427
